Organism: Rattus norvegicus
Source: miEAA, GO Annotations indirect mature

microRNAs (3):
- rno-let-7d-3p
- rno-miR-124-3p
- rno-miR-29b-3p

microRNA set: mesodermal cell differentiation (GO:0048333)
